Isl1 (ISL1 transcription factor, LIM/homeodomain)
Mus musculus, RegNetwork

Targets (11):
Btc, Fgf10, Fshb, Gip, Ldb1, Ldb2, Neurog3, Sec11c, Shh, Spcs2, Ssbp2
